# DZIP1 (DAZ interacting zinc finger protein 1)

Organism: Homo sapiens
Source: ChEA3 tissue library, skin
Content: genes co-expressed with the factor in samples of this tissue

Co-expressed genes (299):
SLITRK5, POTEE, RPL32P14, LA16C-3G11.7, RP11-335E8.1, SUCLA2P2, CTD-2269E23.3, OR8X1P, AC073091.2, OR51B8P, SRSF1P1, OR51I1, PCDHA3, RP11-419C19.1, MYH4, RP11-601H16.1, OR8G2P, OR52D1, OR8D1, PES1P1, GOLGA2P11, OR10D3, MYH13, EIF3FP1, WI2-88277B6.1,
OR51M1, OR8D2, RP11-299H22.3, DNM1, GS1-600G8.4, RP11-419L9.1, POTEG, ATXN3L, MED15P1, RP11-536C10.10, RP11-42L13.3, PMPCAP1, PCDHA8, OR51B3P, OR51B6, RP11-467M13.3, BAGE2, AC104389.31, NBPF5P, RP13-146A14.1, OR51Q1, RP11-275A14.1, AKAP8P1, OR51I2, POTEH,
NFYAP1, TPTE, OR8B8, OR8B2, OR8B10P, OR8B4, AC000374.1, OR51B2, RP11-419C19.3, OR8Q1P, RPP40P1, MED15P7, ZNF594, AC009310.1, OR8G3, DUXAP9, OR8B6P, OR8G1, PCDHA5, PCDHA9, TUFMP1, MYH1, RP13-492C18.2, AACSP1, CCDC144NL,
OR51J1, PCDHA7, OR8C1P, POTEI, CTD-2269E23.2, RP11-702C7.1, SPATA31C2, GRAMD4P2, PCDHA10, SYTL5, OR8A2P, NF1P6, ANKRD30A, TRPM3, MMP16, NF1P8, RP11-345K9.3, SUCLG2P4, CENPIP1, OR51A10P, PCDHA2, GTF2IP13, CDRT15P5, TXNL1P1, GAMTP2,
AGMO, RP11-536C10.26, ALK, DPPA3P3, NBEA, SALL4P1, AL356585.1, AL356585.2, SATB2, RP13-492C18.1, AC009477.7, POLQ, TBX10, LOXL3, STARD13, RP11-697E23.1, MS4A13, DPY19L3, WDR27, RP11-498E11.2, SOX5, ABCC6P1, AL050303.11, RYR2, OR8B9P,
RP11-373A6.1, AP000705.6, NSUN5P1, FOXR2, AC104057.1, HERC2P2, CLPSL1, OR51K1P, CCDC102B, TMPRSS5, RP11-401G5.1, COL19A1, DYNC2H1, GS1-541M1.2, OR8B1P, RP11-746P2.3, SLC26A2, GRM8, FAR2P1, LBHD1, AC104073.1, OGT, RP11-667F9.1, CTD-2134P3.2, KRT8P4,
CCDC57, FAM86DP, MAP3K12, RP11-262H14.5, FAR2P4, RP11-454P7.3, DMRTA1, RAC1P9, INTS4P2, AC136616.1, TP53TG3HP, SLC5A3, EPHA3, PDLIM1P3, RP11-1415C14.3, RP11-252A24.2, PCDHA6, INTS4, RPL31P53, OR51B5, CTB-118P15.3, SLC6A10P, SUGP2, PA2G4P4, CLDN20,
INTS3, RP11-344E13.1, HGF, NTN3, MZF1, TFR2, RP11-381O7.3, RP11-167P23.4, RP11-378I6.2, EYA4, RP11-268G12.2, TUBB8P1, AC000362.1, MORC4, SLC24A2, GRAMD1B, BICD1, INTS4P1, ART3, TICRR, ACTBL2, RP11-378I6.3, RP11-347H15.5, SV2A, OR5AW1P,
UBE2V1P12, RP11-366M4.19, KCNV2, RP11-366M4.14, TNRC6A, OPRD1, PPFIBP1, COA1, OR3D1P, SCAND2P, CCDC14, POLR2J2, OBSL1, AC002075.3, RPL32P3, GUSBP2, RP11-42L13.2, RP11-574E24.3, PHF2P2, AL589743.1, SNX5, VN1R66P, RPL3P6, MPDZ, XKR5,
RAB13, AC087499.5, CH17-38B12.4, RGPD2, OR6L2P, UGGT2, SLC25A24P1, RP11-91P24.3, SPATA31C1, BX072566.1, STAG3L2, EHD3, ACP6, BMS1P22, GRIK2, HOXB6, AK3P4, NF1P7, GTF2H2C, VENTXP3, FP325317.1, RP11-1023L17.2, NBPF15, C21orf58, ITGA10,
PHB2, ZBTB38, SEMA3B, OR13G1, NAA40, PDE3A, MOCOS, RAB26, CROCCP2, COL9A3, PHB1P13, RP11-236F9.2, RP11-124L9.2, STAG3L3, E2F6P3, FARP1, HEMK1, GGT7, MTAP, PXYLP1, GNE, KNTC1, CCDC144BP, ACBD6, EEF1A1P37,
IQGAP3, SNX18P12, MORN1, RP11-328P23.2, OR51AB1P, SREK1, LAMB1, PHTF1, CDH12, SRSF11, GDF11, VN1R53P, HPN, AC012671.2, RPS2P25, ZNF608, STRA6, RFPL4AP3, CACNG8, CYCSP6, CLCN2, BMS1P13, PRPF19P1, SORCS1
